Gene list: H3K36me3 CD8 Naive Primary Cells
Species: Homo sapiens
Database: Enrichr library Epigenomics Roadmap HM ChIP-seq
Set type: genes marked by a histone modification in a cell type, from ChIP-seq
Resource: http://www.roadmapepigenomics.org/

Genes (187):
ABCF3, ANKZF1, APBB3, APRT, ARPC3, ARPC4, ASB7, ATG9A, ATP6V0B, AUP1, B3GALT4, B4GALT2, BCL9L, BLOC1S3, BNIPL, CAPZA1, CBX5, CCDC125, CEACAM21, CLEC4A, CNTROB, CPSF3, CPT1B, CTRL, CYB561D1,
DLX1, DNAJB7, DQX1, DROSHA, EAF1, EDC4, EIF2B4, EML3, EXOC8, GANAB, GANC, GMIP, GMPR2, GPR174, GVINP1, HIGD2A, HIGD2B, HINFP, HNRNPA1, HNRNPA1L2, HNRNPA1L3, HTRA2, ILK, IMP4, IMPDH2,
JMJD7-PLA2G4B, JUNB, KCNRG, KDM6B, KLF14, KLHL9, KTI12, LAT, LCAT, LIN28B, M6PR, MAP3K2, MATN1, METTL6, MGAT2, MIR101-1, MIR103A2, MIR106B, MIR135A1, MIR140, MIR142, MIR16-2, MIR186, MIR25, MIR26A2,
MIR26B, MIR29A, MIR29B1, MIR302A, MIR302B, MIR302C, MIR302D, MIR3064, MIR30C1, MIR30D, MIR30E, MIR367, MIR491, MIR874, MIR877, MIR93, MIRLET7A1, MIRLET7D, MIRLET7F1, MMAB, MRPL43, MRPS23, MSMP, MVK, MVP,
NDUFB2, NEDD8, NLRP1, NOP16, OR10H3, OR10H4, OR2W1, OSM, PCDHA3, PCDHA5, PCDHB11, PCDHB12, PCDHB13, PCDHB8, PCDHGB8P, PECAM1, PEX11B, PHF3, PHLPP2, PIK3C2A, PIK3CB, PLA2G4B, POLR2C, POU5F2, PPIP5K2,
PRPF40A, PSMB8, R3HDM2, RNASEK, RNF167, ROM1, RPL36A, RPL36AL, RRP8, SCAPER, SDHD, SLC13A3, SLC25A11, SLC4A1AP, SLFN12, SLFN12L, SMAD4, SNORA62, SNORA64, SNORD32A, SNX17, SORL1, SOWAHC, SRSF2, ST7L,
SUPT7L, SYF2, TADA3, TAF10, TANC2, TAS2R19, TAS2R20, TAS2R30, TAS2R31, TAS2R33, TAS2R36, TAS2R4, TAS2R43, TAS2R45, TAS2R46, TAS2R50, TAS2R60, TIMM8B, TMEM208, TMOD4, TMSB10, TNRC6C, TRAK1, TSSC4, TSSK4,
TULP4, TUSC2, USP20, UTP14A, UTP14C, VMA22, WTAP, YIPF2, ZFP36L2, ZMAT2, ZNF569, ZNF609
